cone photoreceptor disc membrane
Rattus norvegicus, Gene Ontology annotations

Stack of disc membranes located inside a cone photoreceptor outer segment, and containing densely packed molecules of opsin photoreceptor proteins that traverse the lipid bilayer. Cone disc membranes arise as evaginations of the ciliary membrane during the development of the cone outer segment and remain contiguous with the ciliary membrane.

Identifier: GO:0120201
Parent terms: is a ciliary membrane; is a photoreceptor disc membrane
Aspect: cellular component
Evidence codes: IEA electronic annotation; ISO sequence orthology; ISS sequence or structural similarity

Genes annotated directly (3):
- Gnat2 (G protein subunit alpha transducin 2): is active in, IEA; ISO
- Pde6c (phosphodiesterase 6C): located in, IEA; ISO
- Pde6h (phosphodiesterase 6H): located in, ISS; ISO
